intramolecular oxidoreductase activity, transposing C=C bonds
Pseudomonas aeruginosa PAO1, Gene Ontology annotations

Catalysis of an oxidation-reduction (redox) reaction in which the hydrogen donor and acceptor are the same molecule, one or more carbon-carbon double bonds in the molecule are rearranged, and no oxidized product appears.

Identifier: GO:0016863
Synonyms: intramolecular isomerase activity, transposing C=C bonds
Parent terms: is a intramolecular oxidoreductase activity
Child terms with annotated genes: delta(3)-delta(2)-enoyl-CoA isomerase activity (2); 5-carboxymethyl-2-hydroxymuconate delta-isomerase activity (4); muconolactone delta-isomerase activity (1); trans-2-decenoyl-acyl-carrier-protein isomerase activity (1); trans-2,3-dihydro-3-hydroxy-anthranilate isomerase activity (1)
Aspect: molecular function
Evidence codes: IBA biological aspect of ancestor

Genes annotated directly (1):
- PA0793 (hypothetical protein): enables, IBA

Further genes annotated to more specific terms (9):
- catC (muconolactone delta-isomerase)
- fabA (3-hydroxydecanoyl-ACP dehydratase)
- fadB
- hpcD (5-carboxymethyl-2-hydroxymuconate isomerase)
- PA1966 (hypothetical protein)
- PA4121 (hypothetical protein)
- PA4122 (hypothetical protein)
- PA4330 (enoyl-CoA hydratase)
- phzF1 (trans-2,3-dihydro-3-hydroxyanthranilate isomerase)
